Organism: Homo sapiens
Source: Harmonizome dataset NURSA Protein Complexes
Set type: protein complex
Association: protein-protein complex associations by identification of protein in complex recovered using IP-MS
Measurement: protein complex by immuno-precipitation followed by mass spectrometry

Genes (219):
ACACA, ACTB, ACTBL2, ACTC1, ACTG1, ACTG2, AHNAK, AIMP2, AKAP8, AKAP8L, AKAP9, ALYREF, AP3B1, AP3D1, AP3M1, ARHGAP21, ARHGEF2, ATXN10, ATXN2L, C4B, CAD, CAND1, CCT2, CCT4, CCT6A,
CCT8, CEP170, CKAP5, CLASP1, CLASP2, CLINT1, CLTC, CLTCL1, CNOT1, CNOT2, COPA, COPG1, CPSF7, CSE1L, CTNND1, CUL4A, CUL4B, CUL5, DAB2, DBT, DCD, DDB1, DDX19A, DDX20, DDX39A,
DDX3X, DDX3Y, DDX5, DHX9, DIAPH1, DIDO1, DLAT, DLD, DLST, DNM2, DYNC1H1, DYNC1LI1, EBNA1BP2, EDC4, EEF1A1, EEF1A2, EEF1D, EEF2, EHBP1L1, EIF3H, EIF4A3, EIF4G1, EIF4G3, EPRS1, EPS15,
EXOSC9, FASN, FKBP15, FLYWCH2, GAPDH, GAPVD1, GCFC2, GCN1, GEMIN4, GEMIN5, GTF3C1, GTF3C3, H1-3, H2AC8, H2BC10, H4C16, HNRNPA1, HNRNPC, HNRNPD, HNRNPM, HNRNPU, HSP90AA1, HSP90AB1, HSPA1B, HSPA1L,
HSPA2, HSPA5, HSPA6, HSPA8, HSPA9, HSPB1, IARS1, ILF3, IPO5, IPO9, IQGAP1, KARS1, KGD4, KIF11, KNSTRN, KPNB1, LARS1, LMNA, MAP7, MARS1, MATR3, MDC1, MKI67, MOB1A, MTA2,
MYH9, NFX1, NPM1, NUDC, NUMA1, OGDH, OGDHL, OGFR, PCBP1, PCBP2, PDCD6IP, PDE4DIP, PDHA1, PDHB, PDHX, PFKP, PLIN3, POLR1B, POLR1C, PPP1R7, PRDX1, PRKAR2A, PRKDC, PSMD14, PUF60,
RABL6, RARS1, RAVER1, RIF1, RPA1, RPL10A, RPL11, RPL12, RPL13A, RPL18, RPL19, RPL29, RPL30, RPL6, RPL7, RPL7A, RPL8, RPLP0, RPLP1, RPLP2, RPS13, RPS14, RPS15A, RPS16, RPS18,
RPS2, RPS3, RPS8, RRN3, RUVBL1, SAR1A, SCAF4, SEC16A, SLTM, SMN1, SNRNP200, SQSTM1, SRSF4, STAT3, STAT5B, TAF6, TARDBP, TCP1, TOP1, TOP2A, TOP2B, TRIM21, TRIP11, TRIP13, TRPM7,
TUBA1B, TUBA1C, TUBA3E, TUBB, TUBB2A, TUBB3, TUBB4B, TUBB6, TUBB7P, TXN, U2AF2, UBA52, VIM, VPS13A, WNK1, XRCC6, YWHAB, YWHAG, YWHAZ

Gene set: BL2221 (COL4A3BP)
